Gene set: GOBP_NEGATIVE_REGULATION_OF_T_CELL_DIFFERENTIATION_IN_THYMUS
Species: Homo sapiens
Database: MSigDB 2026.2.Hs, GO biological process
Description: negative regulation of T cell differentiation in thymus
Exact source: GO:0033085

Members (8):
RAG2, ZC3H8, FOXJ1, IHH, TMEM131L, CDKN2A, BMP4, PTPN2
